Gene set: regulation of interleukin-4 production
Species: Homo sapiens
Database: Harmonizome dataset GO Biological Process Annotations 2025
Description: Any process that modulates the frequency, rate, or extent of interleukin-4 production. (Gene Ontology, GO_0032673)
Link: http://amigo.geneontology.org/amigo/term/GO:0032673
Set type: biological process
Association: gene-biological process associations from curated gene annotations
Measurement: association by literature curation

Genes (23):
CD28 CD40LG CD86 CEBPB DDIT3 FCER1G FOXP3 GATA3 HAVCR2 HLA-DRB1 HLA-E IRF4 LEF1 LGALS9 NLRP3 PRKCQ PRKCZ RARA SLC7A5 SYK TNFSF4 ZFPM1 ZP3
